# USF1_K562_hg19_2 (part 1 of 2)

Organism: Homo sapiens
Source: Harmonizome dataset ENCODE Transcription Factor Binding Site Profiles
Set type: transcription factor binding site profile
Association: gene-transcription factor binding site profile associations by binding of transcription factor near transcription start site of gene in cell line
Measurement: transcription factor DNA-binding by ChIP-seq

Genes (3402):
NAGK, IP6K1, MCM2, CMTR2, SLC25A38, NUAK2, SDHC, BBS9, TMEM17, TACO1, ULK3, TCEANC, STARD10, MIDN, TMEM140, LOC100506368, MAP4K1, IER5, MXD1, DCK, CHMP5, DDX1, GNPDA1, LINC02872, SNORA9,
MIR3143, TKTL2, LOC90246, CYBRD1, TMEM79, NUS1, LMNB1, HOXD9, HSPE1, MRPL27, FAM174C, NEK2, KRTDAP, GID4, ZNF408, RPL36AL, TMUB1, SERF2-C15ORF63, TRNT1, DEPDC1, PPIL4, PSME3IP1, DUSP7, TMEM258, POP7,
FAM13B, SEPSECS, USP14, HYOU1, CHFR, TMEM185B, UBL4A, MIR762, PANK1, ARHGEF10, ATP7A, ZCCHC8, METTL13, KLHL12, GEMIN5, SRP68, ACBD6, APBB3, H2AZ1, ADAMTS3, RUSC1-AS1, VMA21, C1orf174, METTL14, CEP104,
TOR3A, SPRING1, CHM, CD2BP2, THEM4, ZFP92, MYO1H, ATP6V1G2, MIR611, C2CD2, ANGPTL2, NSA2, FAM86C2P, NOP14, CLDN15, E2F1, PPIH, RBM19, SPATA20, FNIP1, PTGES2, MLLT10, MED13L, TMED1, CLCN6,
DROSHA, MIR451B, UBR5, FABP5P3, RPL24, FBXL13, GTF2H1, CANX, EFCAB12, MCCC2, RBM43, VGF, ECHDC1, RAB3GAP2, MTOR, PLD3, TMEM114, DXO, HELT, C15orf61, DDX55, BTBD19, L2HGDH, ZNF460, SLC35A4,
GTF2B, ERC2-IT1, CCT3, DHCR7, PRMT1, PADI6, GMPPA, GTPBP1, ANTKMT, CALR3, MPV17, LINC00324, TM7SF3, VPS50, BEX2, UCP2, MAP2K1, LOC100289361, DDX10, MSH4, PTCD3, EIF2B2, VPS9D1, NOP56, SRCAP,
TRMT6, MAGI2-AS3, TCF12, SLC17A5, ZFPM1, TASOR2, NAA40, SGSH, ADAT3, TLCD2, CUX1, USP20, FSCN2, HYAL2, RAB42, WDR74, STK4, KIFC2, CACFD1, UQCRC2, OSER1, DNAJC9-AS1, SNORA80B, DNAJB9, HMGCL,
PIGR, NUCLEOLIN, OLFM2, CORO7, ZBTB25, COMMD8, JAKMIP1, PEX12, CHAMP1, PANX1, CHEK2, C2orf42, DUSP28, METTL23, CEP120, CS, FBXO5, ACTMAP, C1orf35, PDPR, CENPN, SNORA44, FTCDNL1, SCAMP5, MIR4740,
MIF, MCRIP1, LMAN2L, RPL7L1, IRX5, MORF4L2, BATF3, VPS26C, NUP210, GPC2, TCAIM, PILRA, VPS35L, CTNS, TM4SF19-DYNLT2B, ATP6V0E2, PARL, TAF1, TLE6, DDIT4, SGIP1, ACAT1, PIP4K2C, NECAP2, ZC3H4,
TACC3, ALS2, VPS33A, DNPH1, PCDH12, SEPTIN11, AMDHD2, TMEM192, SLBP, NME3, CUL9, MRPL15, MELTF, MTG1, MRPL21, C14orf132, SMIM29, UTP11, ARMCX6, RGL1, DCXR, RCHY1, TAF1D, PRPF19, NKAP,
NAMPT, LTBR, PAGE4, LUZP1, IFT38, ZNF814, EPB41, TUBA3D, USP6NL, SPTLC2, BABAM2, GLUD1, REEP3, C9orf85, DDX20, GALNT11, LAMP1, GIGYF2, SYDE2, ZNF292, GLA, ANKRD37, ZNF778, ARL2, ZNF687,
TPI1P2, PDIA4, XRCC3, N4BP1, RABGAP1, CAMKK1, MAP2K7, ARV1, EXOSC5, WBP2NL, SFXN4, BSG, PGP, MIR3648-1, PIK3IP1, RPSA, YBX1, MOSPD1, FAM86C1P, DAZAP2, PRDM4, CBLN1, COPS7B, TRPM1, ZNF317,
FTL, PRRC2C, SRFBP1, C9orf72, RBMXL1, VPS18, PRMT2IP, TEF, CCDC97, JOSD2, ATP6V1B2, NDUFS3, EIF4EBP1, SH2B3, ZBTB35, ZNF3, PDE12, LOC100270804, AAGAB, MFSD12, PLA2G6, AFG1L, LOC100287036, MRPS24, LRP8,
PABPN1, PPA1, DHX34, TRUB2, ABHD18, TCN2, ANKRA2, MIMS1, CEMP1, AVPI1, PITX3, C19orf47, PBXIP1, ENTPD6, PIP4P1, SLC9B1, DENR, RUNX1, TOMM5, METTL16, SAMTOR, SEPHS2, GFOD2, TMEM68, LGALS8-AS1,
PAGE5, YWHAZ, ZNF354B, ACAD9, MIR4637, MEX3D, ANKHD1-EIF4EBP3, EMC9, SDHD, UBA52, PSMB10, SCN9A, HDLBP, XYLB, EXOSC3, CLN3, RAD50, OAT, SNORA67, CD164, PTPRS, NT5DC3, DLG2, COX20, TXLNA,
PYCR2, NOD2, ANXA4, RPL13AP5, PLIN3, DACT3, TUBA1B, MAF1, GMFB, WNK3, SAP25, HNRNPUL1, H2AC12, SLF2, KLHL21, ZNF768, RANBP1, LIN28A, UBXN11, CIDECP1, GOPC, HOXC12, YTHDF3, SNORA11B, MTCH1,
DUSP1, PTP4A2, TCTA, DSTYK, ECH1, MBD5, HPS3, HNRNPDL, KHDRBS1, METTL26, CFL2, AKR1A1, PIGP, RNF34, GRN, UBE4B, SGO1, USP3, PRKCSH, CEP95, AFG3L2, CORO7-PAM16, RAB24, ATP5MC1, YWHAQ,
MRPS34, HOXB9, PIKFYVE, MAPK12, CEP89, ITFG2, LINC00111, HNRNPF, PIAS2, NOLC1, TSC2, SIRT7, NXT2, CERS6, RPL19, CYSTM1, HCFC1R1, ZNF554, ST3GAL5, MAMSTR, C9orf43, PRDX5, MGME1, ENO2, E2F3,
NUTF2, FAAP24, PLAAT2, CREG1, LDB1, FAM216A, FLCN, RNF114, DDX18, ALPL, ELK1, BCAS3, VPS8, PANK3, NBN, COQ7, MAF, TMPRSS9, CIPC, MLLT1, DENND5B, NDUFC1, NEMP1, RPN1, MRPS2,
COPS7A, FAF1, SPRYD4, TESK2, CYB5R5, EXD2, GK, DYRK1B, RPL22, FZD1, CNDP2, RO60, ARMC10, RNU11, NMNAT3, WWP2, LTAP1, DDX21, MIR181A2HG, SNORA71B, POLR3D, TAF4B, CNPY3, RAB21, CEBPA,
SLC6A1, GEMIN7, AP1S2, PRPF39, SGTA, C22orf39, SLC22A31, DMAC1, TSTD2, CDK8, ZNF219, PGAP4, LZTS2, TAF5L, CEBPB, MRPL45, UBE3D, NUDT9, EMC2, SLC35D4, DAZAP1, COPZ1, H2AC8, TSACC, SPRED1,
ANXA6, MRPL40, PXMP4, PER1, RRP15, EIF2B1, STEEP1, KCNK5, UQCC5, CHCHD3, SETDB1, MAGEA12, CCDC47, EPC1, SNORA26, MAD2L1, B3GALT6, UFSP1, DCAF10, MIR17, BHLHE41, CMC2, TCEAL9, ELL, SBNO2,
FAM78A, SLC49A4, ACOX1, CCDC136, MRPL24, UCHL5, MUS81, FDXACB1, SNORD12C, ECSIT, RHBDD3, HSPA4, TRIM11, FBXO27, DAD1, WRNIP1, DOLPP1, RGS10, CCDC18, CENPT, SNAI3, RAD17, MIR3153, MIR4274, ANP32B,
LOC391322, EME1, FUCA2, EXOC1, CTIF, CCT6A2P, WSB1, LOC285484, MARF1, SH3GL1, BAG1, MAGI2, ATP6V0D1, SSBP1, DNAJC13, PCM1, KIAA0586, CORO1C, CCDC78, TBC1D20, SNORA84, SRP54, VAPA, ZNF318, SLC35F6,
ZNF280B, POT1, SKIC3, UBTD1, RRAGB, ZNRF3, STMN3, UBA6, RSPRY1, EPG5, NEU1, FANCB, MAPK13, METTL9, TTC1, ARL8B, MIR1282, BBC3, SLC1A5, DNAAF19, WIPI1, CTSF, ASB7, HABP4, BROX,
RPS9, SNX3, BKGD, CAPN7, CBFA2T2, RPL37, VIPAS39, AMN, EIF2B3, NRAS, HDAC4, TRNAU1AP, RIOK3, WDSUB1, CD52, EIF3D, NEK1, ZMYM6, TPP2, IFT140, STX6, TMC8, TEFM, INSIG1, SURF6,
RUFY3, FDX2, HOMER1, MIR132, CRB3, SPRED3, ING5, FAM86FP, SPART-AS1, NMRAL1, SH2D5, TIMM22, RIMOC1, LUC7L2, TBCD, EIF3B, CYBA, CCDC180, SLC13A3, EIF2D, RAPGEF3, MAPRE1, TRMT5, AOPEP, RPL13A,
RPL27, TMED2, PSMB3, ZNF512, RFESD, NUDT13, SOX8, FNDC3B, CCDC120, TRMT112, MYO19, USP32, FBXO4, TRIM44, GRIK4, LIPC, LOC648691, MIR4781, SNN, FLJ42351, SACK1A, ERLIN1, ANKRD13A, CAMK1, GOLGA5,
DCPH1, ZBTB45, GTPBP4, ATP5MF-PTCD1, SNORA70, CDK7, MIR3687-1, MAPK6, HMBOX1, RPS6KC1, ISOC2, GRHPR, CBX8, RSAD1, LOC100506023, MIR1238, MCOLN3, LOC439994, SLC9A8, ERF, SP100, HSF2, CRB2, ZNF616, CACUL1,
MTA2, TGS1, CATSPERD, MIR663B, KLLN, FAM13A, BMP2K, ANKRD27, SCAF11, YTHDF2, SIGLEC17P, ANLN, PMVK, BTF3, IKBKB, NACC2, IRS1, VPS16, TBL1X, RANGRF, ACSL3, TDRD3, NDC1, UGT8, ENKUR,
DTWD1, MLH1, E2F6, WDR75, GNA13, SNX30, HDGF, NIT1, SAE1, FRA10AC1, TEX29, RGS12, DFFA, FMR1, ACTN2, BAX, SYNGAP1, SMG9, CREBL2, NOL8, RMP64, HMGN1, NUP98, CCDC32, ZFYVE1,
CACYBP, UBXN8, ISG20, ZMPSTE24, ZBTB37, OGFOD2, C8orf82, TMEM150A, UQCC2, LRFN4, APRT, NDUFS6, MAPRE2, TMEM52, DPAGT1, SEC14L1, DNAAF5, CLCN7, ERP44, NCAPH, LPL, ZNF746, GALC, GSPT1, CFAP97D1,
NDUFB9, PCGF2, ZFAS1, ORC4, TMEM169, DNAAF2, LRPPRC, PRICKLE3, ANKRD12, TBCEL, LMLN, CDKN1B, TTLL4, USP30, MYL12A, HEXB, COMMD3, HERPUD1, DIS3L2, AGK, B3GNT3, RASAL2, PNPLA8, EBP, ISX,
TMEM59, IGF2BP3, PRSS8, PMFBP1, GBX2, SNRNP48, IBA57, ZBTB40, EEF2, TBK1, NISCH, PFDN2, BNIP3L, WBP2, MRPL20, IVNS1ABP, CUL3, ZNF513, MAFF, PAK1IP1, RPL32, EFL1, DHRS13, RHEB, PBLD,
OGDH, DHODH, CAPZA2, ZC3H8, SLC26A1, STK26, ABHD5, BMI1, NOL6, DORIP1, SHC2, DCUN1D4, RPA1, PRORP, UTP18, C4orf46, CLUH, OSBP, DYNC2I1, MCEE, TAF12, LINC02381, ANKRD33B, DENND6A, C19orf48P,
UQCR11, ZNF202, LYPD1, HS1BP3, LRRC56, SNHG15, GGA2, CAP1, XXYLT1, UNC79, FAM86EP, GAN, ENC1, KHSRP, ABCB6, CTSA, AKAP8, OGDHL, PPP2R5A, MIR4732, RENBP, COMMD10, LAGE3, DDB2, PGCKA1,
DTNBP1, ZBTB2, FOXD3, SNORD54, PCDHGA4, CBFA2T3, PVRIG, OR8G2P, ZNF789, ASXL2, PALD1, ARRDC3, ALDH16A1, ALG1, SLC26A11, ART5, KDM4C, FOXD1, HEXA, SLC38A6, U2SURP, TBXA2R, RABAC1, RIDA, ATPAF2,
SMAD7, ZNF263, TIMM8A, ZNF595, QKI, CCDC51, PEX7, MMAB, MFSD11, ESCO2, SCRIB, YDJC, GIT2, GNB1L, UBXN10, CLIC4, SLMAP, ANO10, RCBTB1, PGAP6, FDXR, PRSS21, TSR2, CCNDBP1, SPAG9,
GEMIN8, SNRPA, FOXJ3, LIMA1, KDM3A, ZDHHC16, C14orf93, MIR3928, RNF145, BCOR, RBM39, PGBD4, WHAMM, VSIG2, SMIM11, PFKFB2, VWDE, GTPBP2, MAST3, SLC35E4, MATCAP2, CCDC107, NHLRC3, TRMO, NIFK,
HSPE1-MOB4, CHSY1, TIGD6, HECTD3, RRP1, ATIC, ULK4, PFN1, MTHFR, UBE2V1, DDX42, COX7A2L, TCEAL8, ST7-OT4, NT5DC2, UTP15, SEC24A, SLC25A17, HEXA-AS1, CTSD, MGAT1, TRAPPC6A, PRR13, UVSSA, RAB7A,
PTCH1, OSGEP, KCTD5, TPRN, ALDH3A2, FOXA3, DGCR5, NAA38, TLE4, TTC21B, ATF7IP, COX14, ING3, TUBB4B, UQCC6, CCDC167, ZNF626, C5orf22, SLC25A32, POLR1B, AATF, ATOH8, SNORD49A, SNX16, NACC1,
SRM, TSLIG1, ARL2-SNX15, RAPGEF6, THAP5, DHDDS, PIH1D1, EXOSC4, TONSL, MIR615, NOXA1, EEF1D, ZNF76, FANCA, ORC6, FEM1B, GAS5, WDR4, RTF1, NTMT1, TNFRSF14, TMEM268, RRP1B, CTR9, RCOR3,
SLC71A1, ZNF526, CTDSP2, RNH1, MMS19, RNASEK-C17orf49, TRMT2A, LIG3, ALDH4A1, HECA, ELOF1, PLAGL1, ADAR, ZNF799, FOSL1, ATF7IP2, MYO18A, STX16-NPEPL1, PAIP2, ZC3H11A, PDIK1L, MIR623, ATP6V0B, FTO, ILRUN,
RPIA, ENO3, H2AC15, HIRA, KLHL32, SF3B1, PDE6B, TRIM37, JPX, TOM1L2, MOSPD2, TRMT1, HTATIP2, UNK, DHRS12, NPM2, RBM28, CTSV, MTFP1, DNAJC18, ARHGDIA, GMPPB, UBAP2L, VPS26A, SLC36A1,
AMZ2P1, SAP30, ATAD3A, ATP5PB, PCOTH, C6orf52, CBR1, TMEM41B, ENOPH1, FAM161A, KLC4, EEF2K, KDM6A, MON1A, SERAC1, SCAMP4, LRRC41, KLF16, WASHC2C, CCDC88C, RAB29, CCNYL1, AQP10, ZNF417, NME2,
GIPC1, RAD9A, UQCRH, SPAG7, SHARPIN, SLC25A46, MTERF4, LRWD1, TRIM41, CGN, DNAAF1, POGLUT2, XPO1, ADIPOR2, SMNDC1, PLA2G12A, NSUN2, MTF1, P3H3, MITD1, CLDN12, GEM, DHX33, ZFP62, JPT2,
LIN52, ODR4, TAF9, BLM, RPS14, ZFYVE26, TMEM115, PAFAH1B3, FOXRED2, C1orf159, TSNARE1, HSPD1, NOSIP, LDAH, ATXN1L, ARL4A, TATDN3, PECR, SNIP1, RMND1, PPM1H, RAB39A, RPS21, MEA1, ANKRD50,
HOOK2, NHLRC4, VDAC1, MRM1, COMMD9, RPL22L1, DNAJC24, ZMYND19, OSGEPL1, RPLP2, PDSS1, SOCS5, HTR5A, MRPL2, HOXA1, EZH2, TFAP4, TENT4A, POLE3, PDIA6, DHX9, TADA1, PMM2, NFE2L1, ST6GALNAC3,
CAMLG, MLST8, MIEN1, SQLE, TEN1-CDK3, RAB4A, MIR451A, RNF44, PPP1R37, TXNDC16, USO1, HPS1, OTUD3, EDC4, DYRK3, ELP3, YPEL2, THAP7-AS1, HNRNPH3, SRBD1, OR4F13P, MYOM1, HCG11, NLN, LINC00526,
USP2, HDGFL2, KREMEN2, VPS13C, KLHDC10, GYG1, LNX2, EPM2A, NCKAP1, SNX5, LOC100507557, MIR3188, ZNF276, RRP9, MICU1, EXOC3L1, PI4KA, C10orf95, TMEM126A, FGGY, PHKG2, PRMT3, LACTB2, PRDX6, PPP1R12B,
STX4, MRPL55, KLF4, CNNM2, SF3A3, EMC7, SLC25A5, SCLY, NBPF3, TXLNG, AMHR2, GFM2, FBXO33, CAD, KANSL1L, AP4M1, PEX10, STK25, CEP192, FEN1, FGD6, USP15, RITA1, DNAJB12, ARSK,
RTN4R, ADNP, SNORA24, COA6, USP16, RBM15, CYTH1, GABARAP, TOR4A, INKA2, CYTH3, ATP9B, ACTN1, SLC25A13, TKFC, KIF2A, ADK, INTS6L, ZBTB24, HDAC5, BCL6B, ZNF641, OPA1, RGS9BP, TMEM131,
BABAM1, GOLGA2, CCNG2, HNRNPL, FBXL14, MIR1207, SMG1, HNRNPD, SCARNA16, RUVBL1, DNAAF10, EPB41L4B, CALR, POLR2I, IQCK, GTF2E2, SLC20A1, CIRBP, ABCB8, SNRPE, TET1, CSTB, FAAP100, BLOC1S6, OTUD7B,
DEPDC7, UBN1, ATM, ILDR2, AFAP1-AS1, ENTPD8, DYM, GTF2H3, SEPTIN8, LCORL, SLC38A7, SLC25A25, MIR636, FZD4, NAPA, TTC9B, MGC72080, SLC16A13, DDX56, MGAT2, AGPAT1, GATD1, USP31, SPG11, RCCD1,
NOP16, CTU2, TTI1, VMA12, SLC4A2, AVL9, MDC1, SCYL2, MIR10A, CCZ1B, DNAJC3, EIF2B4, GNL2, NDE1, BCL6, ICAM1, GHDC, TTC13, ZSWIM8, MICAL2, ARID3A, RABL6, SLC35E3, LOC100506804, TUG1,
ARAP1, SLC35H1, RAB3D, APEX1, COQ4, RARG, BLVRB, C7orf25, ABCG4, TNKS2, CCND3, ANKRD31, HIVEP1, IARS1, ZNF207, LAMTOR2, NME1, CRY2, RNU4ATAC, KBTBD8, COA7, PDIA5, RPGRIP1L, MC1R, MARCHF8,
ODC1, CEP63, ATP5MF, RAB6B, RNF185, SEC61A2, PSMC4, B3GNT9, ADSL, ACADSB, NLE1, DCAF11, F2RL3, SRP9, SLC16A1, DDX39A, EIF3K, NFRKB, ZRANB2, NPY1R, DPP7, NSL1, SIRAL1, KLF11, NDUFB6,
ZFP36L2, INO80C, RNPS1, C19orf53, DNAJC8, SPHK1, LBH, LOC653712, USP9X, DYNC1H1, PLA2G4C, ERCC6, HOXC9, RAB2A, XRN2, ANO9, POLR1D, ATG3, SCFD1, MIR22, RHCG, SFR1, C5orf47, RHEBL1, TM9SF4,
LOC100272217, SDHB, CENPU, PKN1, MIR4449, CABIN1, KIF26B, GAR1, RBM15B, DBP, MRPL45P2, ASPH, RASIP1, TOP1, TRIM25, SYT5, ACAP3, EIF4E, FAM86HP, RFXANK, CFAP68, NPL, VPS4B, MIR4276, VDAC2,
HUS1, MIR3912, SNORA16A, NCBP1, RFT1, MBD6, SARM1, NTHL1, DNAH7, FBXW8, PI4K2B, CLTA, SNX2, SYMPK, ETF1, KCNH4, ZNF324, INTS14, FADD, RMC1, MIR320A, TMEM129, RNASEK, TMEM38B, BCKDHA,
HAGH, WDR77, MFSD1, MIRLET7I, TMEM131L, IQCH, PKN2, ATF6B, CPEB4, CEP57, SAMD10, NME1-NME2, MRRF, TAF6L, HSD11B1L, PPP1R27, TIMELESS, PTPRF, TMEM141, ZNF326, LOC100506713, EIF4H, ITGB3BP, TTC3, REXO2,
NME4, LENG8, CORO1B, SELPLG, BLOC1S1-RDH5, ADARB2-AS1, RMRP, TMEM147, ATG5, APLN, BRAF, LIN28B, NSD3, MIAT, TCEANC2, RBM23, RBX1, MIR4287, SUMO3, QSOX2, ADRA2B, GADD45B, YIPF2, GP6, CYRIB,
TEC, ABHD17B, HNRNPM, FAXDC2, DHX30, EIF4A1, MIR663A, CLIP4, NFKBIL1, CRYAA, MIR4471, DDAH2, PLEKHG2, NSD1, AGO3, TNK2, CD46, ANAPC13, POLE4, HSF4, ARMC1, NPM1, PTMA, HSDL1, CLK4,
ICE1, IL40, CENPF, CCDC61, ZMYM3, SUPT3H, ACYP2, MIR144, SLC67A1, RILP, FDPS, SNHG29, BTF3L4, ZC3H18, KBTBD2, GAPDH, RBM3, JMJD8, ZBTB7B, TEN1, RAB22A, B4GALT2, TIMM8B, YAF2, SRPRA,
DPY19L4, ARRDC2, STAT6, YWHAB, TOP3A, DNM1, RBBP4, ADPGK, WDR62, SPATA2, RAB3A, EWSR1, TTLL11, SDF4, ACAP2, TEX10, MIR3618, MIR4522, MTCH2, ANAPC11, ZNF507, MRPS18C, ASPSCR1, STAT5A, ZNF81,
GTF3C6, SNORD75, LOC283335, GRPEL2, GATB, RMDN3, TMEM108, POLM, COIL, HYI, SCN5A, PRKAR2B, IGHMBP2, HPD, YTHDF1, ZNF718, HES4, PUSL1, POLR3C, SLC35B2, LOC389765, PRXL2A, FERRY3, PXDC1, ARMC9,
MDM4, EGLN2, NEUROD1, ARL5B, C1QTNF2, VTA1, TMEM273, UBE2G1, CEP162, CEP83, NR5A1, PNPO, ADNP2, ATOSB, SLC25A10, EIF4A2, MIR3917, DLX2, KLF6, RREB1, HERC1, MIOX, HOXD10, RGS14, CCDC57,
ATF4, DDX5, HLA-E, SETMAR, AIRIM, DOLK, OSTM1, MESD, MRPL28, CEP250, ZNF280A, ANKRD53, DSCC1, NPTN, PRKAR1A, ACSF2, MCUR1, SLC37A3, DVL2, KDM6B, DCAF13, GPAT4, RNMT, XRN1, STX3,
CCNB1, PNO1, MRPL23-AS1, CRY1, ESF1, TRIP6, YPEL1, MRM3, NFKBIB, MVD, TTC19, SLC15A4, M6PR, RNLS, DDX54, TCEAL1, COL6A4P1, MAP1S, JOSD1, MSN, LSM5, CDK5R1, MCOLN1, CALCOCO1, VTRNA1-2
